# impaired behavioral response to nicotine

Organism: Mus musculus
Source: Mouse Genome Informatics, Mammalian Phenotype annotations of single-gene genotypes

decreased sensitivity to nicotine resulting in a behavioral response, such as induced hyperactivity or stereotypic behavior, or increased dosage threshold for the appearance of the behavioral response

Genes whose perturbation gives this phenotype (1):
- Chrna4 (cholinergic receptor, nicotinic, alpha polypeptide 4): Chrna4<tm2.1Dra>/Chrna4<+> PMID:17881519; Chrna4<tm1.2Tmcg>/Chrna4<tm1.2Tmcg> PMID:21795541

Identifier: MP:0009756
Synonyms: impaired behavioural response to nicotine
Parent terms: is a impaired behavioral response to addictive substance; is a abnormal behavioral response to nicotine
